# head mesenchyme

Organism: Danio rerio
Source: FishEnrichr library Phenotype GeneRIF
Set type: genes linked to the term through PubMed papers that mention both

Genes (12):
fgf3, zmiz2, mustn1a, chrd, has2, vtg1, mustn1b, dkk1b, fgf8a, shha, cdx4, flcn
